HOXB6 (homeobox B6)
Homo sapiens, ChEA3 tissue library, hematopoietic

Content: genes co-expressed with the factor in samples of this tissue

Co-expressed genes (300):
HOXB3, HOXB8, HOXB2, HOXB1, HOXB4, ALOX12B, FGF10, SPATA20, VDAC1P1, RP11-170L3.4, NKX2-3, CHMP1B, COL4A5, VIM, HOXB9, ID2, KRT18, KLC4, HOXB5, AC010900.2, NOL4L, GLIPR1, SCGB1D5P, ZNF513, KRTAP19-10P,
RP11-278C7.2, RP11-456P18.2, RP1-305G21.1, GS1-466O4.2, NFIB, FTH1P9, IGFL1P1, WDR25, CTSF, RP1-305B16.3, HOXA5, MYADM, KRT8, HOXA9, CARD9, SLC2A3, CPZ, ZFP64, AC009237.4, AC018892.8, RAB37, TENT5A, TMEM65, ARHGAP20, DMXL2,
HOMER3, AC007559.1, HERC2P10, RP11-98L12.2, PTGS2, SKIL, SLC22A10, SWAP70, EEF1A1, TSC22D2, SNX17, CST1, VSIR, ACTC1, ADAM17, KRT17P2, PTBP2, CD33, HAND1, MMP15, CST2, MAD2L1BP, PODXL, SCARF1, RP11-308D16.1,
KRT17P6, PRTG, CAMTA2, MT-ND4, RP13-210D15.8, SEC16B, BAHCC1, PRDX3P4, PYHIN5P, ANO2, PRDM16, CACNG4, TMEM196, LIN28A, BAMBI, CLDN6, PPP1CB, NECTIN2, HAPLN1, SPAG1, SLCO2A1, HS3ST3A1, ZNF185, SP6, CTC-459F4.6,
ANKRD28, TAGLN2, STAC3, EVX1, SLC38A10, RGPD6, SOX17, RHOF, RHPN1, CFI, LRRC75A, HES1, KCTD14, MIDEAS, ETS2, ANXA1, ETV3, FOS, RP3-340H11.2, CTD-2193P3.1, SALL1, KLHL4, DOCK1, ATP8B4, MSTN,
RP11-616M22.10, MCL1, FOSB, HLA-DRB5, C1orf56, RP11-19P22.10, ATF3, SLC22A15, F11R, RP1-20I3.3, GAL3ST2, CCL1, SHISA6, AHNAK, FOXC1, GADD45B, USP2, HERC2P11, UFL1, RPL9P8, MTF2, AC004854.5, MAPK3, RPLP1P13, COX6B1P5,
CDX2, DUSP8P1, DIO3, RPRM, TFDP2, KIAA1958, BMP4, CMAHP, AHR, SPNS2, PEAR1, NCR2, HOXA10, INHCAP, TMBIM4, PRUNE1, SLC12A5, RP11-540B6.3, GUCY1B1, HOXA6, AIFM3, SH3BGRL3, NANOGNB, BZW1, TM7SF3,
MBOAT7, ITLN2, CD44, CFD, HOXA7, TIPARP, SELENOP, DUSP3, DSC2, NCAPGP1, CTD-2022H16.3, CCND2P1, FBN2, NKX1-2, KRT8P36, COL11A1, P3H3, LMNA, ZNF792, MYL7, ADGRE5, TBC1D9B, RP11-488L18.4, SFRP2, TPM3P6,
FLRT3, PZP, BRIX1P1, PREP, PHLDA1, ZNF708, SYTL5, TRIM8, TRIB1, MFAP2, CPXM1, COL4A6, TMEM167A, RP11-697E2.9, RP5-1170D6.1, CTC-312O10.2, CFC1B, MIR1915HG, SP5, CRIP1, FAM43A, NDUFAF4P3, BEST4, DUSP10, FTH1P2,
IAH1, OR7E101P, SGMS2, PTK2, TPPP, HTR7, RGPD5, LDLRAD2, PRR36, APLNR, MEMO1, MT-ND2, NR4A2, RPL12, DNM1P32, KRT16P1, ORAI1, TRAPPC2, FOSL2, LRRN1, COL9A2, HOXA3, EIF3E, WT1, AADACP1,
MPL, NDUFV2P1, CROCCP5, OSBPL5, CST4, IFFO2, KRT17P1, ELK3, FAM30C, HNRNPA1P46, KLF6, EPHA1, CCKBR, SNRPGP13, CDK9, ERC2, IFITM3, KRT8P3, H3P38, RP11-271K11.1, OR14A16, RPEP6, TLR4, STING1, CLIP2,
KRT16P2, IGKV1-22, EPPK1, DOCK5, STOML3, ZNF823, C1RL, CHPF2, ADAM28, NPLOC4, DDIT3, RPL30, SFXN3, MDFI, KRT8P7, ITGAV, RPL15, ZNF503, ARID3C, CTD-2349P21.1, H2BC21, RP11-702C7.2, MATN3, USP50, EAF1
